Organism: Homo sapiens
Source: Harmonizome dataset GO Cellular Component Annotations 2023
Set type: cellular component
Association: gene-cellular component associations from curated gene annotations
Measurement: association by literature curation

Genes (12):
- CYC1 (cytochrome c1)
- UQCR11 (ubiquinol-cytochrome c reductase, complex III subunit XI)
- UQCRHL (ubiquinol-cytochrome c reductase hinge protein like)
- UQCRH (ubiquinol-cytochrome c reductase hinge protein)
- UQCRFS1 (ubiquinol-cytochrome c reductase, Rieske iron-sulfur polypeptide 1)
- UQCRC2 (ubiquinol-cytochrome c reductase core protein 2)
- UQCRB (ubiquinol-cytochrome c reductase binding protein)
- UQCRC1 (ubiquinol-cytochrome c reductase core protein 1)
- BCS1L (BCS1 ubiquinol-cytochrome c reductase complex chaperone)
- UQCRQ (ubiquinol-cytochrome c reductase complex III subunit VII)
- UQCR10 (ubiquinol-cytochrome c reductase, complex III subunit X)
- UQCRFS1P1 (ubiquinol-cytochrome c reductase, Rieske iron-sulfur polypeptide 1 pseudogene 1)

Gene set: mitochondrial respiratory chain complex III
A protein complex located in the mitochondrial inner membrane that forms part of the mitochondrial respiratory chain. Contains about 10 polypeptide subunits including four redox centers: cytochrome b/b6, cytochrome c1 and an 2Fe-2S cluster. Catalyzes the oxidation of ubiquinol by oxidized cytochrome c1. (Gene Ontology, GO_0005750)
Link: http://amigo.geneontology.org/amigo/term/GO:0005750
